Gene set: regulation of T cell differentiation
Species: Homo sapiens
Database: Harmonizome dataset GO Biological Process Annotations 2025
Description: Any process that modulates the frequency, rate or extent of T cell differentiation. (Gene Ontology, GO_0045580)
Link: http://amigo.geneontology.org/amigo/term/GO:0045580
Set type: biological process
Association: gene-biological process associations from curated gene annotations
Measurement: association by literature curation

Genes (48):
ZBTB1 SMARCA2 POTEF ABL1 IFNL1 PSG9 CD2 ZNF683 SMARCB1 SMARCE1 TCF7 ARID1A RHOH SMARCD1 ZAP70 IL7 PHF10 ACTL6A CCR2 SMARCA4 SOD1 ARID1B PBRM1 ARID2 IL4
PRDM1 FANCA METTL3 XBP1 BRD7 SMARCD2 CLPTM1 IL36B ACTL6B IFNB1 KAT2A ZMIZ1 TBX21 MDK CAMK4 SMARCC1 IFNA2 GATA3 SMARCD3 PRELID1 SPINK5 CRTAM SMARCC2
